# Arachnoid granulation

Organism: Homo sapiens
Source: Human Phenotype Ontology gene annotations

Arachnoid granulations (AGs) are tufts of arachnoid membrane invaginated into the dural sinuses through which cerebrospinal fluid (CSF) enters the venous system. The lesions are primarily located in the parasagittal region along the superior sagittal sinus, which is occasionally seen at the transverse sinus. Normally dural venous sinus AGs typically range from 2 to 8 mm in size, but may grow enough to expand the dural sinuses, and even the inner table, diploic space and outer table of the skull.

Genes with this phenotype in their diseases (2):
- RNU4-2 (RNA, U4 small nuclear 2): neurodevelopmental disorder with hypotonia, brain anomalies, distinctive facies, and absent language (OMIM:620851, 3/45)
- ALKBH8 (alkB homolog 8, tRNA methyltransferase): intellectual developmental disorder, autosomal recessive 71 (OMIM:618504, 1/3)

Identifier: HP:0034454
Parent terms: is a Abnormal arachnoid mater morphology
